# JURKAT

Organism: Homo sapiens
Source: Enrichr library NCI-60 Cancer Cell Lines
Set type: genes highly expressed in a cancer cell line relative to other lines
Resource: http://biogps.org/downloads/

Genes (374):
RNASEH2B, MCM3, GAS2L1, LRIG2, ZBTB40, ITK, LEF1, CCDC15, HNRNPD, CXXC1, BRD9, LOC390940, MAP3K7, E2F8, ARRB2, ZNF232, DDX39A, DDX28, BCL11A, MRPL9, TAL1, TSPAN7, SMARCA4, SFSWAP, CDKN2D,
ZNF292, GIMAP4, MAP3K2, LOC100288671, ZNF586, RUNX1, R3HDM1, LOC150759, GTF3A, TRAF6, FRYL, RXRB, CD7, BRCA2, EIF4A1, CEP250, CD177, STIM1, CEP63, TBCD, LCP2, PRPF31, TLK1, METTL3, VRK1,
SIKE1, SMG1, ATP8A2, HNRNPL, KCTD13, TTLL5, ADA, XPNPEP1, PCM1, CKLF, PRPS2, CD6, C8ORF60, STAG3L1, ZNF264, SIRPG, UTP20, DYRK4, URB1, RASGRP1, FLJ10213, SPPL2B, TRIM13, SCAND2P, ZNF510,
LCP1, NUCB2, WT1, EIF3M, TAF1C, SH3TC1, CPLANE2, TNFRSF4, TXNRD3, POLE2, ZCCHC4, ANAPC2, DCAF15, VAMP2, CNR2, CXCR4, ZNF136, DPY19L2P2, FAN1, ZNF43, EXO5, MPHOSPH9, ACAP1, TFDP2, NUP50,
ZNF22, ANP32E, TADA2A, CNOT1, DENND1C, CD4, APC, TRIO, CFAP20, DEF6, FANCI, MPPE1, CASP2, ATP2A3, SRP72, STMN1, NPIPB3, CTSG, DOK2, AGER, CAMK2G, ARHGDIB, TSPOAP1, SHQ1, HDAC1,
DNPEP, IL1A, TCF7, LAMP3, YLPM1, SYCP2, LRRN2, CDK12, ABHD17B, CD1A, SLC25A15, GRSF1, MCM3AP-AS1, RAB33A, LGALS13, ITM2A, ZNF280D, KLHL27, PTPN7, TOX, GNAQ, PSMB8, PCNT, UBE3A, C1orf174,
CD3G, LAIR1, IL2RG, HAUS5, DDX52, MAP4K2, CCDC88A, WDR76, RBM12, IGLL1, PHC3, IKZF1, RAG2, CES3, INPP4A, GFI1, CREBZF, SARDH, BAZ1B, FOXRED2, PARP16, CD84, ZNF266, CHD3, ARHGAP19,
ZNF551, PAICS, DCAKD, CTCF, THRAP3, DLEU2, EIF5, EPHX2, ASIC1, ZBED4, KCNAB2, FDPS, CD34, CHEK1, ZNF324, ZNF587, XRCC3, CDC42, ELOVL5, TRAF3IP3, PRKCH, ADCYAP1R1, SMG7, TRIM66, SKP1,
ASF1A, ZEB1, POLQ, NPHP4, ICAM4, SRRT, SPACA9, RAP1GDS1, GPR17, SKP2, SFI1, RAD54L2, R3HCC1, SRSF6, INCENP, PPP6R2, PECAM1, LRRC37A4P, NSD2, VAV1, IL17RA, ZNF304, LOC728498, RNASEH1, SMIM8,
ATAD5, ACTN2, USP1, PIKFYVE, PIK3R1, CAMK4, LCN1, KLHL26, MCM5, CD3E, TEX30, MDM4, LAX1, BCL11B, TRAC, IDH2, NUP210, MPHOSPH8, PPP6R1, C9orf78, IRAK4, FLT4, PTPRC, ENOSF1, TRAT1,
LOC399491, CALR, POLR2J4, TRBC1, KIF15, TROAP, FDFT1, TUG1, PLCB2, CPSF6, MCM6, TRA2B, EXOG, CD1D, NBEAL2, FNBP1, MIR9-1HG, GUSBP3, RFWD3, EPM2AIP1, GINS3, GSTA1, HNRNPH1, CABIN1, PTEN,
SFPQ, STK17B, PDE6B, OGT, EWSR1, PRPF18, PSD4, UBR2, MTO1, CBX2, BID, CEP97, RB1, ZNF331, TRIT1, KAZN, ICAM2, NEU3, HTATSF1, NFATC2IP, SH2D1A, CYP2B7P, RBM19, FLJ42627, TYMS,
GRK3, BAHCC1, CD3D, INKA2, PAXBP1, CD247, NEIL3, PIK3C3, CEP72, ZNF592, YOD1, MAZ, TERF1, BOLA1, CIAO3, SLBP, ARID1A, ARAP2, TRIM14, EXOSC9, ALDH1A2, STIL, RAB11B, NAA16, USP7,
TCF12, ALOXE3, NFX1, SKA1, ZSCAN32, RBBP4, MBNL1, TTLL3, TSHR, FGF17, ODF2, ITGA4, SEPHS1, TOE1, RBFA, VANGL1, SATB1, BRF1, SLA, SMC2, NKTR, CEP70, RFX7, MVB12B, EIF4E2,
FYB1, NUP188, LIG1, HOXD13, RCBTB2, SCMH1, PPP2R1B, DDX11, TERT, FAABTP, RUFY3, PTP4A2, CMAHP, SCAF4, LCK, ZNF518A, POLE3, TESPA1, NFATC3, MARCHF6, STAU2, SIVA1, CNKSR2, TUBGCP5
